Set: Epidermolysa bullosa simplex with muscular dystrophy
Species: Homo sapiens
Database: Enrichr library Rare Diseases AutoRIF ARCHS4 Predictions
Set type: genes associated with a disease
Resource: https://amp.pharm.mssm.edu/geneshot/

Genes (200):
LAMA5, ANAPC2, ITGB4, SMTN, HDLBP, NCLN, GNB2, FAT2, MMP10, UPF1, MYO1C, ZNF598, GJB5, ANXA8, PACSIN3, SF3A1, KRT5, USP5, SBF1, CDC42BPB, CAPN1, NDST1, SART1, REXO1, SACK1H,
AKT1S1, SERPINB5, BAG6, SLC2A4RG, SDC1, PCNX3, CHPF2, BSG, YKT6, PIEZO1, JUP, PTBP1, MINK1, MYBBP1A, CIC, DVL1, GCN1, PRPF19, ITGA6, U2AF2, FLNA, NIBAN2, DDX54, ANKRD52, CLTB,
CNOT12, COL7A1, MYH9, ESRRA, DNM2, PKM, GPR87, PKP3, KLF16, TMBIM1, ERF, INF2, NFE2L1, DLST, PNPLA6, ZNF865, HNRNPUL1, TAOK2, GJB3, SLC52A2, SHC1, MAPKAPK2, TINAGL1, PSMD3, ALS2CL,
INPPL1, PRKACA, LMNB2, SLC7A5, FLII, KRT17, RPS6KA4, INTS1, HDGF, ADAM15, FLNB, MPRIP, LRP5, TMEM259, MICALL1, PPP6R1, TMEM250, FGFBP1, KRT7, PTGES2, MAP7D1, BLTP2, KDM5C, ATP2A2, LMNA,
PHRF1, BCAR1, PERP, LAMC2, EEF1D, LSR, TRAF7, KIF1C, COL17A1, SLC9A1, NECTIN1, MYO18A, ACTN4, IRAK1, LAMB3, ITGA3, CLUH, AP3D1, SLC27A4, ITPR3, GALNT2, SCAF1, ITGB6, MOGS, JAG2,
OGDH, NACC1, VARS1, CENPB, LONP1, SCYL1, XAB2, SEPTIN9, DHX37, KRT14, EIF4G1, CD151, ACTN1, TRIM28, NCOR2, ANXA8L1, GANAB, CLCA2, FERMT1, CAPNS1, GTF3C1, EPHA2, PTHLH, EIF3B, TNS4,
PRRC2A, PPP1R14B, GYS1, ATAD3A, TPD52L2, AGRN, PTPA, PLXNA1, SZRD1, NOP9, RANGAP1, SERINC2, MAP3K6, CLPTM1, RAB35, NELFB, SEC61A1, TMEM63B, CDH3, CDC37, CEP170B, SFN, MGAT4B, IRF6, LRRC59,
KRT75, SMG5, LAD1, CANT1, SCRIB, BCL9L, KRT6B, PTPN23, ADGRF4, PNLIPRP3, ZDHHC5, PRKCSH, SEC16A, SLC4A2, GIPC1, PYGB, AKT1, PLXNB2, PLCB3, SDF4, PXN, CPA4, PES1, GPC1, SUPT6H
